Transcription factor: ZNF730 (zinc finger protein 730)
Species: Homo sapiens
Database: ChEA3 tissue library, heart
Content: genes co-expressed with the factor in samples of this tissue

Co-expressed genes (300):
WNK3, ACVR2B, HELLS, GRIN2B, DNA2, ZNF124, ADGRV1, BRIP1, H1-3, CCDC138, RP11-746P2.3, ZNF732, TRIM71, PROKR1, LRIG3, ZNF681, PTPN13, BNIP3P17, FANCD2, FAM169A, SCML2, LAMA1, ZNF92, PRTG, CAPN13,
NUP155, HAS2, PRKDC, CNTNAP2, TET1, MCM10, FAT3, MSH6, WDHD1, ZNF43, SEMA3E, GREB1L, PPM1H, SKA1, CLCN5, SALL4, PLCH1, C5, DTL, KIF15, CBX5, STOX1, H3C12, RP11-520B13.8, FZD5,
ZNF93, FAM234B, CHEK1, NUP205, LGR4, TCF20, REST, NDC1, MCM8, AMER3, ZGRF1, P3H2, RFWD3, FBXO5, MSH2, USP51, PPAT, STIL, CLVS2, MASTL, NR6A1, ZNF608, PRIM1, CCKBR, SUV39H2,
RP11-40A7.2, DEPDC1B, CDC7, RAD51AP1, SLC16A9, E2F5, PSKH2, DDIAS, NUP50, FLVCR1, PLPPR5, ARID2, CSE1L, CECR2, MINAR1, MSANTD3-TMEFF1, H3C11, H2BC9, FANCI, ZNF286A, KIF18A, KIT, LGR5, KIAA1958, CCDC77,
GINS1, POLE, FANCB, NUP160, MEX3C, EXO1, ZNF214, SMARCAD1, SALL1, CEP72, BMPER, ZNF280C, CCNJ, CPLX2, PRR14L, SLC35B4, CSNK2A2, PROM1, STRBP, TOPBP1, STXBP5L, NETO1, FAM89A, ZSCAN12, CTD-2561J22.2,
SINHCAF, MAP3K9, TBL1Y, ZNF660, CPAP, NPM1, RP11-255H23.2, TRIM36, RAB39A, TOX3, BLM, TPM3P9, KDM6A, SOX11, POU2F1, ZNF695, AC005307.3, NEMP1, RP11-598P20.3, H2AC21, XRCC5, ZNF792, FGD6, RASSF10, MTF2,
ZNF280B, CHST9, ZNF737, AGO1, CPSF3, FIRRM, FZD3, RBBP8, HASPIN, ANAPC1, ZNF195, SMARCC1, RFC3, ZIK1, EZH2, MTAPP2, GSTCD, TIGD4, ZNF107, CDCA7, POLD3, KIF5C, RBM12, IPO5, NUP153,
ZNF678, KEL, C4orf46, RP5-862P8.2, NEO1, CIP2A, RFX3, PLK4, NCAPG, ZNF850, KIF4A, PSTPIP2, SELENOI, QSER1, CNOT1, TACR3, DYDC2, KLHL23, CIT, ZNF852, SMC3, PRDM1, PELI2, ZNF85, ARHGAP19,
CDC6, HNRNPA1, KIF24, FLRT3, EXPH5, CRACD, CDC25A, HACD3, BRCA2, SYT10, SYNDIG1L, HHIPL2, SKIL, FUBP1, SFPQ, ZNF708, HAUS6, AUNIP, MEIS1, GAD1, KDM1A, LIN28A, ZDHHC23, PALS2, KIF23,
ZNF714, SLX4IP, CYB5D1, ZNF334, DGKK, RP11-175P13.3, ZKSCAN2, DCC, BAG4, ZBTB39, JAKMIP2, ZNF625, ADAMTS20, CDC25C, UTP20, HNF1B, SPDL1, EIF4B, ST8SIA3, RAD54L2, RP11-244E17.1, DSC2, ZNF138, SENP1, MIS18BP1,
RUBCNL, BRWD3, EPHA6, NELL2, CELSR3, SGPL1, MPHOSPH9, SOFU1, RPL6, COL25A1, ZSCAN29, SLC2A3, CCDC150, LRRC9, H2AC7, PTPRZ1, BORA, FADS1, TOP2A, RFC5, PARD6B, RP11-478C6.6, SLC5A3, RBL1, ARHGAP11A,
RP11-777F6.3, UGT3A2, MID1, ATP6V0A2, RIMBP3C, ATOH1, ZRANB3, POLA1, ZBTB34, XRCC2, SP1, KIF20B, ZNF121, TTK, CCDC34, MIS12, RRM2, JADE3, BUB1B, NCAPH, DDX52, ZNF473, ASPM, TIAM1, LRP6
